Organism: Homo sapiens
Source: Enrichr library Rummagene transcription factors
Set type: gene sets mined from supplementary tables of open-access papers
Resource: https://rummagene.com/

Genes (28):
- ARNT (aryl hydrocarbon receptor nuclear translocator)
- ATF6 (activating transcription factor 6)
- BIN1 (bridging integrator 1)
- BRIP1 (BRCA1 interacting DNA helicase 1)
- CREBBP (CREB binding lysine acetyltransferase)
- CUX1 (cut like homeobox 1)
- EEF1A1 (eukaryotic translation elongation factor 1 alpha 1)
- EEF1A1P5 (eukaryotic translation elongation factor 1 alpha 1 pseudogene 5)
- EP300 (EP300 lysine acetyltransferase)
- GTF2I (general transcription factor IIi)
- HDAC10 (histone deacetylase 10)
- HDAC3 (histone deacetylase 3)
- MEIS1 (Meis homeobox 1)
- NCOA3 (nuclear receptor coactivator 3)
- NCOR2 (nuclear receptor corepressor 2)
- NFKB1 (nuclear factor kappa B subunit 1)
- NFKBIA (NFKB inhibitor alpha)
- POU2F1 (POU class 2 homeobox 1)
- RB1 (RB transcriptional corepressor 1)
- RUNX1 (RUNX family transcription factor 1)
- SIN3A (SIN3 transcription regulator family member A)
- SKIL (SKI like proto-oncogene)
- SP1 (Sp1 transcription factor)
- SPACDR (sperm acrosome developmental regulator)
- SPEN (spen family transcriptional repressor)
- STAT1 (signal transducer and activator of transcription 1)
- TSC22D3 (TSC22 domain family member 3)
- ZBTB16 (zinc finger and BTB domain containing 16)

Set: PMC10082806-42003 2023 4756 MOESM6 ESM.xlsx-AML2-TF RUNX3
Study: PMC10082806
